# emphysema

Organism: Homo sapiens
Source: Harmonizome dataset GAD Gene-Disease Associations
Set type: disease
Association: gene-disease associations curated from genetic association studies
Measurement: genetic association by data aggregation from genome-wide association and other genetic association studies

A subcategory of chronic obstructive pulmonary disease (COPD). It occurs in people who smoke and suffer from chronic bronchitis. It is characterized by inflation of the alveoli, alveolar wall damage, and reduction in the number of alveoli, resulting in difficulty breathing. (Experimental Factor Ontology, EFO_0000464)

Genes (16):
- ADARB2 (adenosine deaminase RNA specific B2 (inactive))
- BICD1 (BICD cargo adaptor 1)
- CYP1A1 (cytochrome P450 family 1 subfamily A member 1)
- CYP2A13 (cytochrome P450 family 2 subfamily A member 13)
- CYP2A6 (cytochrome P450 family 2 subfamily A member 6)
- CYP2E1 (cytochrome P450 family 2 subfamily E member 1)
- EPHX1 (epoxide hydrolase 1)
- GSTM1 (glutathione S-transferase mu 1)
- GSTP1 (glutathione S-transferase pi 1)
- GSTT1 (glutathione S-transferase theta 1)
- HMOX1 (heme oxygenase 1)
- MMP9 (matrix metallopeptidase 9)
- SERPINE2 (serpin family E member 2)
- SFTPB (surfactant protein B)
- TGFB1 (transforming growth factor beta 1)
- TNF (tumor necrosis factor)
